histone mRNA stem-loop binding complex
Gallus gallus, Gene Ontology annotations

A protein-containing complex composed of a stem-loop binding protein (in most species SLBP) and its interacting partner (SLIP1 or MIF4GD in most species) that binds to the histone mRNA (hmRNA) 3-prime-stem-loop structure. Facilitates hmRNA translation initiation and may also be involved in its processing and nuclear export.

Identifier: GO:0062073
Parent terms: is a protein-containing complex; part of cytoplasm
Aspect: cellular component
Evidence codes: IEA electronic annotation

Genes annotated directly (1):
- MIF4GD (MIF4G domain containing): part of, IEA
